pre-mRNA 3'-splice site binding
Nakaseomyces glabratus CBS 138, Gene Ontology annotations

Binding to a pre-mRNA 3' splice site sequence.

Identifier: GO:0030628
Synonyms: pre-mRNA 3' splice site binding
Parent terms: is a pre-mRNA binding
Aspect: molecular function
Evidence codes: IEA electronic annotation

Genes annotated directly (1):
- CAGL0H04917g: enables, IEA
